Organism: Homo sapiens
Source: DSigDB
Evidence: ChEMBL activity

Targets (11):
- CYP2C9 (cytochrome P450 family 2 subfamily C member 9)
- ESR2 (estrogen receptor 2)
- RECQL (RecQ like helicase): Potency 31622.8 nM
- CYP1A2 (cytochrome P450 family 1 subfamily A member 2)
- EHMT2 (euchromatic histone lysine methyltransferase 2): Potency 19952.6 nM
- ESRRA (estrogen related receptor alpha)
- CYP2D6 (cytochrome P450 family 2 subfamily D member 6 (gene/pseudogene))
- CYP3A4 (cytochrome P450 family 3 subfamily A member 4)
- ESR1 (estrogen receptor 1)
- GPER1 (G protein-coupled estrogen receptor 1)
- CYP2C19 (cytochrome P450 family 2 subfamily C member 19)

Compound: estradiol
